Organism: Sus scrofa
Source: Gene Ontology annotations
Aspect: molecular function
Evidence codes: IEA electronic annotation

Genes annotated directly (1):
- HEYL (hes related family bHLH transcription factor with YRPW motif like): enables, IEA

GO term: AF-1 domain binding
Binding to an AF-1 protein domain, a ligand-independent transactivation domain which is required for the full transcriptional activity of the receptor.
Identifier: GO:0050683
Parent terms: is a protein domain specific binding
